Organism: Homo sapiens
Source: DisGeNET, curated associations
Class: Sign or Symptom

Associated genes (4):
- TGFBR2 (transforming growth factor beta receptor 2): score 0.40; CTD; 1 papers
- EPO (erythropoietin): score 0.33; CTD; 1 papers
- IFNA2 (interferon alpha 2): score 0.31; CTD; 1 papers
- TNFRSF10A (TNF receptor superfamily member 10a): score 0.30; CTD; 1 papers

Disease: Fatigue
UMLS: C0015672
